Gene list: DNA-dependent protein kinase complex
Species: Homo sapiens
Database: Enrichr library Jensen COMPARTMENTS
Set type: proteins located in a subcellular compartment
Resource: http://compartments.jensenlab.org/

Genes (159):
ABL1 ABL2 AIRE AKAP8L AKT1 APLF APTX ATM ATP23 ATR ATRX BRAT1 BRCA1 BRCA2 C1D CASP3 CCNC CDC25A CDC7 CDK1 CDK2 CDKN1A CELA3A CHEK1 CHEK2
CNIH1 CNIH2 CRIPTO CTIF DCLRE1C DDX17 DHX9 E2F3 EGFR EMB ERCC1 ERCC2 ERCC4 EXO5 FANCD2 FBH1 FBXL3 FUS GADD45A GRK4 H1-0 H2AX H3-4 HNRNPA1 HNRNPA2B1
HNRNPU HOXC4 HSA-MIR-101-3P HSA-MIR-136-5P HSA-MIR-142-5P HSA-MIR-17-3P HSF1 HSP90AA1 IGFBP3 IL22RA2 ILF2 ILF3 ILKAP ITGB8 LIG1 LIG3 LIG4 MALL MAPK8 MAPK9 MARK2 MAU2 MCM4 MDC1 MDM2
MGMT MLH1 MRE11 MSH6 MTOR MYC MYO18A NBN NCOA6 NEIL1 NEK4 NET1 NHEJ1 NUCKS1 PARP1 PARP2 PI3 PIAS1 PIAS4 PIK3CB PIK3CG PMS2 PNKP PNRC2 POLH
PPP6C PPP6R1 PPP6R3 PRKDC PROM1 PTPA RAD17 RAD50 RAD51 RAD51C RAD51D RAD52 RAD54B RAD54L RAD9A RAG1 RAG2 RBBP8 RBM14 RECQL REG3G RNF168 RNF8 RPA1 RPA2
SETMAR SFN SMARCAL1 SMG1 SMG5 SRSF1 SSRP1 STAU2 STN1 TAF15 TDP1 TEX15 TFDP2 THRAP3 TOP1 TP53 TP53BP1 TRN-GTT2 TSN TSNAX TTI1 UPF1 USF1 VRK2 WRN
XPA XRCC1 XRCC2 XRCC3 XRCC4 XRCC5 XRCC6 YWHAQ ZMYND8
